Organism: Candida tropicalis MYA-3404
Source: Gene Ontology annotations
Aspect: molecular function
Evidence codes: IEA electronic annotation

Genes annotated directly (1):
- GLR1: enables, IEA

GO term: glutathione-disulfide reductase (NADPH) activity
Catalysis of the reaction: 2 glutathione + NADP+ = glutathione disulfide + NADPH + H+.
Identifier: GO:0004362
Synonyms: glutathione reductase activity; glutathione-disulfide reductase (NADP) activity; glutathione-disulfide reductase activity; glutathione-disulphide reductase activity
Parent terms: is a glutathione disulfide oxidoreductase activity; is a antioxidant activity; is a oxidoreductase activity, acting on a sulfur group of donors, NAD(P) as acceptor
